GO term: cytokine activity
Species: Gallus gallus
Database: Gene Ontology annotations
Description: The activity of a soluble extracellular gene product that interacts with a receptor to effect a change in the activity of the receptor to control the survival, growth, differentiation and effector function of tissues and cells.
Identifier: GO:0005125
Parent terms: is a receptor ligand activity
Child terms with annotated genes: chemokine activity (24)
Aspect: molecular function
Evidence codes: IBA biological aspect of ancestor; IEA electronic annotation; ISS sequence or structural similarity; NAS non-traceable author statement

Genes annotated directly (14):
- BMP2 (bone morphogenetic protein 2): contributes to, IEA | enables, IBA; IEA
- BMP6 (bone morphogenetic protein 6): contributes to, IEA | enables, IBA
- CLCF1 (cardiotrophin-like cytokine factor 1): contributes to, IEA | enables, IBA; IEA
- CNTF (ciliary neurotrophic factor): enables, ISS; IBA; IEA
- CNTFR (ciliary neurotrophic factor receptor): enables, IEA; ISS (part of CNTFR-CLCF1 complex)
- CRLF2 (cytokine receptor-like factor 2): contributes to, IBA
- IFNW1 (interferon omega 1): enables, NAS PMID:19776194; IBA
- IL12A (interleukin 12A): contributes to, IBA; IEA
- IL12B (interleukin 12B): contributes to, IBA; IEA
- IL12B2 (interleukin 12 beta 2): contributes to, IBA
- IL6 (interleukin 6): enables, NAS PMID:19776194; IEA; IBA
- IL8L2 (interleukin 8 like 2): enables, NAS PMID:19776194
- INHBA (inhibin beta A subunit): enables, IBA; IEA; ISS
- LITAF (lipopolysaccharide induced TNF factor): enables, NAS PMID:19776194

Genes annotated directly: enables, IBA; IEA (19):
- A0A3Q2TUG5
- BMP4 (bone morphogenetic protein 4)
- CD40LG (CD40 ligand)
- EDA (ectodysplasin A)
- FAM3C (family with sequence similarity 3, member C)
- FASLG (Fas ligand (TNF superfamily, member 6))
- IL15 (interleukin 15)
- IL26 (interleukin 26)
- IL5 (interleukin 5)
- INFG (interferon gamma)
- LEFTY1 (left-right determination factor 1)
- LOC107055197 (uncharacterized LOC107055197)
- MIF (macrophage migration inhibitory factor)
- MSTN (myostatin)
- NDP (NDP, norrin cystine knot growth factor)
- SCG2 (secretogranin II)
- TNFSF10 (tumor necrosis factor superfamily member 10)
- TNFSF11 (tumor necrosis factor superfamily member 11)
- WNT2 (Wnt family member 2)

Genes annotated directly: enables, IBA (46):
- A0A8V0Y5K4
- A0A8V0Y5L9
- A0A8V0YIF6
- A0A8V0YIQ0
- ADMP (anti-dorsalizing morphogenetic protein)
- BMP10 (bone morphogenetic protein 10)
- BMP15 (bone morphogenetic protein 15)
- BMP7 (bone morphogenetic protein 7)
- BMP8A (bone morphogenetic protein 8a)
- FAM3B (family with sequence similarity 3 member B)
- FAM3D (family with sequence similarity 3, member D)
- GDF10 (growth differentiation factor 10)
- GDF11 (growth differentiation factor 11)
- GDF15 (growth differentiation factor 15)
- GDF2 (growth differentiation factor 2)
- GDF5 (growth differentiation factor 5)
- GDF6 (growth differentiation factor 6)
- GDF9 (growth differentiation factor 9)
- IFNA3 (interferon)
- IFNKL1 (interferon kappa-like 1)
- IL22 (interleukin 22)
- INHA (inhibin alpha subunit)
- INHBB (inhibin beta B subunit)
- INHBE (inhibin beta E subunit)
- LOC100858177 (interferon type A1/A2-like)
- LOC107049250 (inhibin beta C chain-like)
- LOC112532694 (bone morphogenetic protein 7-like)
- LOC121106526 (interferon type A1/A2-like)
- LOC768614 (interferon type A3-like)
- LOC776018 (interferon type A1/A2-like)
- NODAL (nodal growth differentiation factor)
- TGFB1 (transforming growth factor beta 1)
- TGFB2 (transforming growth factor beta 2)
- TGFB3 (transforming growth factor beta 3)
- WNT11 (Wnt family member 11)
- WNT11B (Wnt family member 11B)
- WNT2B (Wnt family member 2B)
- WNT3A (Wnt family member 3A)
- WNT4 (Wnt family member 4)
- WNT5B (Wnt family member 5B)
- WNT6 (Wnt family member 6)
- WNT7B (Wnt family member 7B)
- WNT8A (Wnt family member 8A)
- WNT8B (Wnt family member 8B)
- WNT9A (Wnt family member 9A)
- WNT9B (Wnt family member 9B)

Genes annotated directly: enables, IEA (18):
- A0A8V0XI19
- A0A8V0XIK0
- A0A8V0Y6T1
- A0A8V0YCC8
- A0A8V0ZGI1
- ALKAL2 (ALK and LTK ligand 2)
- CCL20 (C-C motif chemokine ligand 20)
- IL16 (interleukin 16)
- IL17A (interleukin 17A)
- IL17F (interleukin 17F)
- IL23A (interleukin 23 subunit alpha)
- IL6ST (interleukin 6 signal transducer)
- LIFR (LIF receptor subunit alpha)
- NAMPTP1 (nicotinamide phosphoribosyltransferase pseudogene 1)
- THPO (thrombopoietin)
- TNFSF13B (tumor necrosis factor superfamily member 13b)
- TNFSF15 (tumor necrosis factor superfamily member 15)
- TNFSF8 (tumor necrosis factor superfamily member 8)

Genes annotated directly: enables, IEA; IBA (7):
IFNL3A CSF1 CSF3 LIF IL1B IL18 IL10

Further genes annotated to more specific terms (22):
- A0A8V0XMR8
- A0A8V0YVQ4
- CCL17 (C-C motif chemokine ligand 17)
- CCL19 (C-C motif chemokine ligand 19)
- CCL29 (C-C motif chemokine ligand 29)
- CCL30A (C-C motif chemokine ligand 30A)
- CCL30B (C-C motif chemokine ligand 30B)
- CCL31 (C-C motif chemokine ligand 31)
- CCL36 (C-C motif chemokine ligand 33)
- CCL4
- CCL5 (C-C motif chemokine ligand)
- CCLI8 (C-C motif chemokine ligand 18)
- CCLL33 (C-C motif chemokine ligand 33)
- CX3CL1 (C-X3-C motif chemokine ligand 1)
- CXCL12 (C-X-C motif chemokine ligand 12)
- CXCL13 (C-X-C motif chemokine ligand 13)
- CXCL13L1 (C-X-C motif chemokine ligand 13 like 1)
- CXCL13L3 (C-X-C motif chemokine ligand 13-like 3)
- CXCL14 (C-X-C motif chemokine ligand 14)
- CXCL21 (C-X-C motif chemokine ligand 21)
- CXCL8 (C-X-C motif chemokine ligand 8)
- IL8L1 (interleukin 8-like 1)
